Disease: renal adenoma
Species: Danio rerio
Database: Alliance of Genome Resources disease annotations
Identifier: DOID:2697
Synonyms: renal cell adenoma
Parent terms: is a kidney benign neoplasm; is a adenoma
Evidence codes: IEA electronic annotation

Associated genes (1):
- atp7b (ATPase copper transporting beta): implicated via orthology, IEA based on Atp7b (Rno)
